neuromuscular disease caused by qualitative or quantitative defects of alpha-dystroglycan
Homo sapiens, GenCC gene-disease validity submissions

Identifier: MONDO:0018282

Genes (1):
- DAG1 (dystroglycan 1): definitive (autosomal recessive, ClinGen) PMID:8268918 PMID:9175728; strong (autosomal recessive, PanelApp Australia) PMID:21388311 PMID:24052401
